Abnormal Membranous Labyrinth Morphology MP:0000035
Mus musculus, Enrichr library MGI Mammalian Phenotype Level 4 2024

Set type: genes associated with a phenotype
Resource: http://www.informatics.jax.org/

Genes (15):
Slc12a2, Kcnq1, Hmx3, Cachd1, Fign, Fgf3, Fgfr2, Atp6v1b1, Lmx1a, Mafb, Col4a3, Hoxa1, Foxi1, Gbx2, Hmx2
